Disease: mastitis
Species: Mus musculus
Database: Alliance of Genome Resources disease annotations
Description: A breast disease characterized by painful infection of the breast tissue.
Identifier: DOID:10690
Synonyms: breast inflammation; inflammatory breast disease; inflammatory disease of breast
Parent terms: is a breast disease; is a Puerperal Disorders
Evidence codes: IEA electronic annotation

Associated genes (3):
- Ccl4 (C-C motif chemokine ligand 4): marker via orthology, IEA based on CCL4 (Hsa)
- Tlr4 (toll-like receptor 4): marker via orthology, IEA based on Tlr4 (Rno)
- Tlr9 (toll-like receptor 9): marker via orthology, IEA based on Tlr9 (Rno)
